# submandibular gland hypoplasia

Organism: Mus musculus
Source: Mouse Genome Informatics, Mammalian Phenotype annotations of single-gene genotypes

decrease in the number of normal cells in normal arrangement in the submandibular gland, typically resulting in decreased size

Genes whose perturbation gives this phenotype (5):
- Fgfr2 (fibroblast growth factor receptor 2): Fgfr2<tm1.1Dsn>/Fgfr2<tm1.1Dsn> PMID:15972105; Fgfr2<tm1.1Dsn>/Fgfr2<+> PMID:15972105
- Pax6 (paired box 6): Pax6<Sey-Neu>/Pax6<Sey-Neu> PMID:11731698
- Fgf10 (fibroblast growth factor 10): Fgf10<tm1Ska>/Fgf10<tm1Ska> PMID:15972105; Fgf10<tm1Ska>/Fgf10<+> PMID:15972105; Fgf10<tm1Wss>/Fgf10<+> PMID:15972105
- Nfib (nuclear factor I/B): Nfib<tm1Rmg>/Nfib<tm1Rmg> PMID:25403566
- Prdm16 (PR domain containing 16): Prdm16<csp1>/Prdm16<csp1> PMID:20007998

Identifier: MP:0009522
Synonyms: hypoplastic maxillary gland; hypoplastic submandibular gland; hypoplastic submaxillary gland; maxillary gland hypoplasia; submaxillary gland hypoplasia
Parent terms: is a decreased submandibular gland size
